Organism: Homo sapiens
Source: Enrichr library GeDiPNet 2023
Set type: genes associated with a disease
Resource: http://gedipnet.bicnirrh.res.in/

Genes (321):
SLC18A3, SEMA3E, SPG21, PRPS1, EPRS1, LRRK2, NDUFS1, PRKCG, TRIP4, KCNC3, HPRT1, SETX, AFG3L2, VARS1, MT-ND5, SKI, ACOX1, NDUFAF2, LRP12, TOP3A, NUP62, PDGFRA, TBP, MSX1, GEMIN4,
TK2, C9orf72, PLXND1, ACTB, KMT2A, PTS, ERLIN2, NR4A2, PRKRA, HUWE1, SYT14, DNAJC13, CAVIN1, TBCD, ADAR, TUBB4A, KAT6B, NRXN1, SNCAIP, GNAO1, PDP1, NEB, ECM1, PFN1, AGRN,
CACNA1C, SMC1A, COL7A1, SIK1, CHD7, ANKRD11, TWNK, ATP7B, FLAD1, LINGO1, IDH2, ATXN3, TBC1D23, YARS2, SLC25A4, MT-TW, QDPR, NPC1, RERE, CTNS, FXN, FMR1, TSEN34, SERPING1, C19orf12,
MMP1, KIAA0319L, NF1, SCO2, PANK2, IDH1, MT-ATP6, MATR3, DDHD2, PDE8B, DNAJB6, CYP27A1, FA2H, CACNA1A, GMPPA, PNKD, SDHC, SETBP1, SCN8A, KCND3, PIGA, PLP1, SURF1, ATP7A, GLUD2,
CNTNAP2, TP63, MID1, RRM2B, PSEN1, SPG7, AR, RHBDF2, VPS13A, RNASEH1, HLA-B, KCTD7, CHMP2B, ADH1C, VPS35, SLC9A6, PEX16, KIF5A, NDUFB8, VPS11, SELENON, NECTIN1, ATP13A2, CCN2, IRF2BPL,
GABRD, MED17, CACNA1G, GDAP2, KY, PTCH1, EBF3, FERMT1, POLR3B, RYR1, CDC73, DMPK, VCP, TBK1, KCNAB2, SLC25A1, AGTPBP1, SQSTM1, ASCC1, SYNJ1, PIGN, OPTN, ITGB4, PIK3R5, NEK1,
LAMB2, SYT2, SACS, MT-ND1, PLAA, IRF5, CCR6, GRIN2D, KLHL41, EIF4G1, TUBB6, LIFR, MECR, TYMP, ACTG2, NCAPG2, SNCA, PSAP, GUCY1A1, NEUROD2, FBXO7, MYMK, XRCC1, MT-TV, KLHL40,
MT-TK, SOX4, SLC5A7, GRM1, BRAF, ACTA1, TARDBP, MT-ND6, DGUOK, TOR1AIP1, COQ4, ARX, PUF60, HLA-DRB1, REV3L, MT-TL1, KLHL7, SCARB2, MYH7, KANSL1, MRE11, GFPT1, GJB1, ATN1, SDHB,
SPECC1L, NDUFA9, GRIN2B, SNAP25, MT-ND4, ARID1B, EXOSC9, PIGQ, SPART, MYOT, ASPA, SDHA, MGME1, FBXL4, WFS1, MAP2K2, SLC52A2, DYNC1H1, PRNP, COL13A1, SLC52A3, ATXN1, FTL, GNS, UBTF,
NPC2, PLA2G6, LBR, CHRNA1, KCNK9, LAMA2, ATXN10, PABPN1, MT-ND2, MT-ND3, DKK1, LMOD3, DNM1L, CAV1, NDUFS3, HTT, GNAQ, APP, TPM3, PCNA, NDUFA6, PYROXD1, ALS2, ATXN7, HGSNAT,
CYP7B1, VAC14, SCN3A, ATXN8, ADD3, CLCN1, POLG2, KIT, MPZ, MYO9A, IKZF1, SLC25A22, CARS2, REEP1, RLIM, MYORG, ATXN8OS, TPM2, MYH8, SCN4A, CNTNAP1, SDHD, MEGF10, SON, UBQLN2,
MECP2, CHN1, CHRNE, CRYAB, GBA1, POLG, TSEN54, GCH1, GBA2, REPS1, SLC6A9, TRAPPC12, CHRND, PRDM16, NDUFAF3, HPCA, PLEC, MAPT, CARMIL2, FUS, TSEN2, MFF, VAMP1, ATP1A3, POLR3A,
NOP56, COLQ, NDUFS2, SPG11, MACF1, KMT2B, ATXN2, SLC19A3, H3-3A, GIGYF2, TIMM8A, IRF6, HOXB1, LMNB1, TTBK2, MAGEL2, CHAT, CHCHD10, STUB1, OPA1, DYSF

Gene list: Dysphagia
